Organism: Homo sapiens
Source: miEAA, NPInter mature

microRNAs (72):
hsa-miR-152-3p, hsa-miR-93-3p, hsa-miR-520a-3p, hsa-miR-548t-5p, hsa-miR-542-3p, hsa-miR-519b-3p, hsa-miR-548h-5p, hsa-miR-586, hsa-miR-454-3p, hsa-miR-372-3p, hsa-miR-526b-3p, hsa-miR-497-3p, hsa-miR-584-5p, hsa-miR-2114-3p, hsa-miR-520g-3p, hsa-miR-520c-3p, hsa-miR-147a, hsa-miR-199b-3p, hsa-miR-520d-3p, hsa-miR-513a-3p, hsa-miR-217-5p, hsa-miR-1270, hsa-miR-301a-3p, hsa-miR-302b-3p, hsa-miR-506-3p,
hsa-miR-620, hsa-miR-373-3p, hsa-miR-559, hsa-miR-130a-3p, hsa-miR-124-3p, hsa-miR-20b-3p, hsa-miR-302a-3p, hsa-miR-20a-3p, hsa-miR-4282, hsa-miR-555, hsa-miR-17-3p, hsa-miR-548d-3p, hsa-miR-4302, hsa-miR-18a-3p, hsa-miR-548w, hsa-miR-148a-3p, hsa-miR-130b-3p, hsa-miR-16-1-3p, hsa-miR-539-5p, hsa-miR-106b-3p, hsa-miR-302c-3p, hsa-miR-4295, hsa-miR-142-3p, hsa-miR-548a-5p, hsa-miR-548i,
hsa-miR-224-3p, hsa-miR-520e-3p, hsa-miR-545-3p, hsa-miR-548b-3p, hsa-miR-199a-3p, hsa-miR-106a-3p, hsa-miR-3180-3p, hsa-miR-301b-3p, hsa-miR-548j-5p, hsa-miR-548c-3p, hsa-miR-520b-3p, hsa-miR-144-3p, hsa-miR-520h, hsa-miR-3154, hsa-miR-105-3p, hsa-miR-302d-3p, hsa-miR-148b-3p, hsa-miR-519a-3p, hsa-miR-519c-3p, hsa-miR-183-3p, hsa-miR-302e, hsa-miR-519d-3p

microRNA set: TNFRSF21
